Organism: Homo sapiens
Source: Harmonizome
Statements describing functions of genes distilled from biomedical publications

AQP4, TRPV4 (osmosensor)
CYP21A1P, CYP21A2, TNXA, TNXB (cyp21b)
TMEM114, TMEM235 (tmem114)
ATP1A1, DHCR24 (acthinduced)
ERCC2, XRCC1 (xrcc1ag)
LGALS3, RPLP0 (slerelated)
KCNJ15, KCNJ3, KCNJ6 (kir32)
HBA1, HBA2, HBB (hbaainfected)
IKBKG, NFKB1, TNFAIP3 (k13induced)
NTNG1, NTNG2 (stusty)
BMP4, PTGS2 (genetransfer)
COLEC11, MBL2 (colec11)
ADRB2, EGLN3, IKBKG, NFKB1, VHL (egln3; egl-9 family hypoxia-inducible factor 3.  (NCBI Entrez Gene Database, 112399))
MLH1, MSH2, MSH6 (hnpcclynch)
CBFB, FLT3 (n676)
VAPA, VAPB (scs2p)
NPC1, TSG101 (filovirus)
NELFA, SLBP, NSD2 (whsc2)
NPB, NPBWR1 (bromine)
COL1A1, COL1A2 (glyxaayaa)
CD4, FOXP3, IL2RA, PTPRC (cd25hi)
BDNF, TLR2 (polimorphism)
MIF, POMC, SLC6A4 (hpaaxis)
AKAP7, AKT1, CHEK1, CSNK2A1, LRRK2, MTOR (atpcompetitive)
ABCB1, MYBPC1 (signifiant)
APP, MAPT (taudependent)
FCRL3, PTPN22 (rs7528684)
CCN2, HSPG2 (maturative)
SELE, SELL, SELP (eselectinpsgl1)
CHRNA7, CNR1, COMT (or097)

Collection: GeneRIF Biological Term Annotations
